Organism: Homo sapiens
Source: Probes & Drugs

Targets (10):
- AMPC: biochemical pActivity 5.3
- HPGD (15-hydroxyprostaglandin dehydrogenase): biochemical pActivity 4.6
- HTT (huntingtin): biochemical pActivity 5.45
- LEF: biochemical pActivity 5.6
- LMNA (lamin A/C): biochemical pActivity 4.9
- MAPT (microtubule associated protein tau): biochemical pActivity 4.72
- NPC1 (NPC intracellular cholesterol transporter 1): biochemical pActivity 5.4
- RAB9A (RAB9A, member RAS oncogene family): biochemical pActivity 5.5
- RORC (RAR related orphan receptor C): biochemical pActivity 4.57
- SMN1 (survival of motor neuron 1, telomeric): biochemical pActivity 5.0

Compound: PD229023
